Cell type: Natural killer cell, Bladder, Bladder Cancer
Species: Homo sapiens
Database: CellMarker 2.0
Cell Ontology: CL:0000623
Papers: Immunosuppressive tumor-associated macrophages expressing interlukin-10 conferred poor prognosis and therapeutic vulnerability in patients with muscle-invasive bladder cancer. Journal for immunotherapy of cancer 2022 (PMID 35338085)
Tissue: Bladder
Condition: Bladder Cancer

Marker genes (1):
- NCAM1 (neural cell adhesion molecule 1): reported as CD56; experiment (PMID 35338085)
